glycolipid translocation
Dictyostelium discoideum, Gene Ontology annotations

The translocation, or flipping, of glycolipid molecules from one monolayer of a membrane bilayer to the opposite monolayer.

Identifier: GO:0034203
Parent terms: is a lipid translocation; is a glycolipid transport
Aspect: biological process
Evidence codes: IBA biological aspect of ancestor; ISS sequence or structural similarity

Genes annotated directly (1):
- rft1 (RFT1 family protein): involved in, ISS; IBA
